# CDC42SE2

Organism: Homo sapiens
Source: miEAA, NPInter mature

microRNAs (140):
hsa-miR-103a-2-5p hsa-miR-107 hsa-miR-10a-3p hsa-miR-10b-3p hsa-miR-1202 hsa-miR-1227-3p hsa-miR-1228-3p hsa-miR-1243 hsa-miR-1252-5p hsa-miR-1253 hsa-miR-1264 hsa-miR-1269a hsa-miR-1272 hsa-miR-1283 hsa-miR-1284 hsa-miR-1288-3p hsa-miR-1301-3p hsa-miR-130a-3p hsa-miR-130b-3p hsa-miR-1322 hsa-miR-140-3p hsa-miR-144-3p hsa-miR-148a-3p hsa-miR-148b-3p hsa-miR-152-3p
hsa-miR-15a-3p hsa-miR-15b-3p hsa-miR-16-1-3p hsa-miR-182-3p hsa-miR-183-3p hsa-miR-186-3p hsa-miR-187-3p hsa-miR-190a-5p hsa-miR-190b-5p hsa-miR-1910-5p hsa-miR-193a-3p hsa-miR-195-3p hsa-miR-200b-3p hsa-miR-200c-3p hsa-miR-203a-3p hsa-miR-204-5p hsa-miR-2053 hsa-miR-20a-3p hsa-miR-21-3p hsa-miR-2113 hsa-miR-217-5p hsa-miR-218-1-3p hsa-miR-221-3p hsa-miR-223-3p hsa-miR-26a-1-3p
hsa-miR-26a-2-3p hsa-miR-29a-3p hsa-miR-302c-3p hsa-miR-3065-3p hsa-miR-3128 hsa-miR-3133 hsa-miR-3143 hsa-miR-3146 hsa-miR-3147 hsa-miR-3148 hsa-miR-3153 hsa-miR-3157-5p hsa-miR-3163 hsa-miR-3164 hsa-miR-3166 hsa-miR-3168 hsa-miR-323b-3p hsa-miR-324-3p hsa-miR-330-3p hsa-miR-33b-3p hsa-miR-340-3p hsa-miR-370-3p hsa-miR-371a-3p hsa-miR-376c-3p hsa-miR-378c
hsa-miR-424-3p hsa-miR-425-5p hsa-miR-4261 hsa-miR-4265 hsa-miR-4272 hsa-miR-4276 hsa-miR-4282 hsa-miR-4287 hsa-miR-4289 hsa-miR-429 hsa-miR-4296 hsa-miR-4297 hsa-miR-4330 hsa-miR-494-3p hsa-miR-495-3p hsa-miR-497-3p hsa-miR-502-3p hsa-miR-503-5p hsa-miR-505-3p hsa-miR-520a-3p hsa-miR-520d-3p hsa-miR-524-3p hsa-miR-532-3p hsa-miR-543 hsa-miR-545-3p
hsa-miR-548a-5p hsa-miR-548b-3p hsa-miR-548c-3p hsa-miR-548d-3p hsa-miR-548h-5p hsa-miR-548i hsa-miR-548j-5p hsa-miR-548k hsa-miR-548l hsa-miR-548n hsa-miR-548p hsa-miR-548t-5p hsa-miR-548u hsa-miR-548w hsa-miR-556-3p hsa-miR-559 hsa-miR-572 hsa-miR-576-3p hsa-miR-577 hsa-miR-586 hsa-miR-590-3p hsa-miR-593-3p hsa-miR-607 hsa-miR-610 hsa-miR-616-3p
hsa-miR-623 hsa-miR-628-3p hsa-miR-636 hsa-miR-646 hsa-miR-656-3p hsa-miR-657 hsa-miR-659-3p hsa-miR-675-3p hsa-miR-6838-5p hsa-miR-7-1-3p hsa-miR-7-2-3p hsa-miR-765 hsa-miR-875-3p hsa-miR-93-3p hsa-miR-944
